# IIeocolitis

Organism: Homo sapiens
Source: DisGeNET, all sources
Class: Disease or Syndrome

Score 0.3 or more (44):
- NOD2 (nucleotide binding oligomerization domain containing 2)
- IL10 (interleukin 10)
- TLR4 (toll like receptor 4)
- CRP (C-reactive protein)
- DNMT3A (DNA methyltransferase 3 alpha)
- FN1 (fibronectin 1)
- FPR2 (formyl peptide receptor 2)
- FUT2 (fucosyltransferase 2 (H blood group))
- HLA-DRB1 (major histocompatibility complex, class II, DR beta 1)
- IFNG (interferon gamma)
- IGF1 (insulin like growth factor 1)
- IL2RA (interleukin 2 receptor subunit alpha)
- IL6 (interleukin 6)
- IL12B (interleukin 12B)
- LEP (leptin)
- SMAD3 (SMAD family member 3)
- MST1 (macrophage stimulating 1)
- MTHFR (methylenetetrahydrofolate reductase)
- NCF4 (neutrophil cytosolic factor 4)
- PPARA (peroxisome proliferator activated receptor alpha)
- PPARG (peroxisome proliferator activated receptor gamma)
- PTPN2 (protein tyrosine phosphatase non-receptor type 2)
- CCL2 (C-C motif chemokine ligand 2)
- SLC11A1 (solute carrier family 11 member 1)
- TCF7 (transcription factor 7)
- TNF (tumor necrosis factor)
- TYK2 (tyrosine kinase 2)
- VTN (vitronectin)
- PHOX2B (paired like homeobox 2B)
- ADIPOQ (adiponectin, C1Q and collagen domain containing)
- NR1H4 (nuclear receptor subfamily 1 group H member 4)
- TLR9 (toll like receptor 9)
- ATG16L1 (autophagy related 16 like 1)
- BACH2 (BACH transcriptional regulator 2)
- ERAP2 (endoplasmic reticulum aminopeptidase 2)
- NLRP3 (NLR family pyrin domain containing 3)
- TAGAP (T cell activation RhoGTPase activating protein)
- IL23R (interleukin 23 receptor)
- GPBAR1 (G protein-coupled bile acid receptor 1)
- NKX2-3 (NK2 homeobox 3)
- DENND1B (DENN domain containing 1B)
- CCNY (cyclin Y)
- CIBAR2 (CBY1 interacting BAR domain containing 2)
- IRGM (immunity related GTPase M)

Score 0.1 to 0.3 (1):
- CLCA2 (chloride channel accessory 2)

Score below 0.1, mostly text-mined (8):
CASP8 DECR1 DEFB1 MUC2 XPR1 AGR2 NOX1 DUOX2

UMLS: C0949272
